Organism: Homo sapiens
Source: Enrichr library Rare Diseases GeneRIF Gene Lists
Set type: genes associated with a disease
Resource: https://www.ncbi.nlm.nih.gov/gene/about-generif

Genes (95):
TBC1D20, CYP7B1, STXBP5L, EVC, FAS, SRD5A3, MT-ND6, CDKN1A, CRMP1, MAG, LRAT, EPHX1, CDH1, EIF2B5, ABCA4, AIPL1, CHM, SMURF1, NR4A2, ANTXR1, DNM1L, NRL, LETM1, GSTP1, POLR3B,
NDUFB11, IQCB1, PDE6B, MFN1, MT-ND5, SLC52A2, GSTM3, OPTN, TUBA1A, CRB1, CACNA1A, MT-ND4, LIAS, MT-TT, MT-TS1, POLR3A, CYP1B1, MFN2, SCN2A, PARL, HLA-DRB1, TUBB2B, MTHFR, GSTM1, TNF,
TP53, NR2F1, SERAC1, IMPG2, ENO2, GLRA1, NDUFS2, MT-ND1, WFS1, NQO1, SPINK1, MFRP, OPA3, NBAS, HLA-DRB3, PRPS1, RAB3GAP1, WDR73, LCA5, NOS3, GUCY2D, MT-ATP6, YME1L1, KIF1A, GSTT1,
CISD2, TPPP, SPG7, ZNHIT3, CRX, GLRX5, TBCD, TPP1, MTRFR, ACAD9, ZNF592, SOD2, CYBA, CASK, RAB18, SLC19A2, BECN1, BOLA3, RPE65, OPA1

Gene list: Optic atrophy 5
